UDP-N-acetylgalactosamine diphosphorylase activity
Xenopus laevis, Gene Ontology annotations

Catalysis of the reaction: UTP + N-acetyl-alpha-D-galactosamine 1-phosphate = diphosphate + UDP-N-acetyl-D-galactosamine.

Identifier: GO:0052630
Synonyms: N-acetylgalactosamine 1-phosphate uridylyltransferase; N-acetylgalactosamine-1-phosphate uridyltransferase activity; UDP-acetylgalactosamine pyrophosphorylase activity; UDP-GalNAc pyrophosphorylase activity; UDP-N-acetylgalactosamine pyrophosphorylase activity; uridine diphosphate-N-acetylgalactosamine pyrophosphorylase activity
Parent terms: is a uridylyltransferase activity
Aspect: molecular function
Evidence codes: IEA electronic annotation

Genes annotated directly (2):
- uap1.S (UDP-N-acetylglucosamine pyrophosphorylase 1 S homeolog): enables, IEA
- uap1.L (UDP-N-acetylglucosamine pyrophosphorylase 1 L homeolog): enables, IEA
